# AURKC (aurora kinase C)

Organism: Homo sapiens
Source: KEA3, STRING library
Content: functional partners from STRING

Associated proteins (1080):
A1BG-AS1, ACRBP, ACTB, ACTG1, ACTL6A, ACTL6B, ACTL7A, AK2, AKAP3, AKAP4, AKAP9, AKT1, AKT2, AKTIP, AMN1, ANAPC10, ANAPC5, ANAPC7, ANK1, ANK2, ANK3, ANKAR, ANKDD1A, ANKDD1B, ANKEF1,
ANKLE1, ANKRD44, ANKRD53, ANKRD60, ANKRD61, ANKRD65, ANLN, APPBP2, APPL1, ARHGAP11A, ARHGAP11B, ARHGAP12, ARHGAP15, ARHGAP19, ARHGAP27, ARHGAP32, ARHGAP36, ARHGAP6, ARHGAP9, ASB7, ASF1A, ASF1B, ASH1L, ASPM, ATAD5,
ATM, ATP5PB, ATP8B1, ATR, AURKA, AURKB, AVPI1, BAHCC1, BARD1, BIRC2, BIRC3, BIRC5, BIRC6, BIRC7, BIRC8, BIVM-ERCC5, BLK, BLM, BMI1, BMP15, BORA, BRCA1, BUB1, BUB1B, BUB3,
C12orf43, CABYR, CAMK1, CAMK1D, CAMK1G, CAMKMT, CASP3, CATSPER1, CBX1, CBX3, CBX5, CBX7, CCNA1, CCNA2, CCNB1, CCNB2, CCNB3, CCND1, CCND2, CCND3, CCNE1, CCNE2, CCNF, CCNG1, CCNG2,
CCNI, CCNI2, CCNJL, CCNO, CCNP, CCP110, CDC14A, CDC14B, CDC16, CDC20, CDC20B, CDC25A, CDC25B, CDC25C, CDC27, CDC37, CDC42BPA, CDC42BPB, CDC42BPG, CDC45, CDC5L, CDC6, CDC7, CDCA3, CDCA7,
CDCA8, CDK1, CDK10, CDK14, CDK15, CDK16, CDK17, CDK18, CDK2, CDK20, CDK3, CDK4, CDK5, CDK5RAP2, CDK6, CDK7, CDK9, CDKL1, CDKL2, CDKL4, CDKN1A, CDKN1B, CDKN1C, CDKN2D, CDKN3,
CDR2L, CDT1, CDYL, CDYL2, CEBPD, CENPA, CENPC, CENPE, CENPF, CENPH, CENPI, CENPK, CENPL, CENPN, CENPP, CENPQ, CENPS, CENPT, CENPW, CEP152, CEP192, CEP55, CEP97, CFI, CFL1,
CFL2, CGB2, CHADL, CHAF1A, CHAF1B, CHEK1, CHEK2, CHFR, CHMP4A, CHMP4B, CHMP4C, CHRAC1, CHST8, CHTF18, CIT, CKAP2, CKAP2L, CKAP5, CKS1B, CKS2, CLASP2, CLEC10A, CLIP4, CLSPN, CNBD2,
CNTLN, CNTRL, CPAP, CPEB1, CRISP2, CROCC, CSK, CSNK1A1L, CSNK1D, CSNK1E, CSNK2A1, CSNK2A2, CSNK2A3, CTH, CTR9, CTTN, CUL3, CYTH2, DAPK2, DAPK3, DAZL, DCAF10, DCK, DCTN1, DGUOK,
DHX38, DIP2C, DLGAP5, DMP1, DMPK, DMRT1, DNAAF1, DNAAF11, DNAH1, DNAJC11, DNAJC6, DNAL1, DONSON, DPPA5, DPY19L2, DRC11L, DRC3, DRG2, DSCC1, DSN1, DSTN, DUSP1, DUSP10, DUSP12, DUSP13B,
DUSP15, DUSP16, DUSP19, DUSP2, DUSP22, DUSP23, DUSP26, DUSP29, DUSP3, DUSP4, DUSP5, DUSP8, DUT, DYNC1H1, DYNLT2, DZIP3, E2F3, E2F7, E2F8, EBF4, ECT2, ECT2L, EGF, EHD1, EHD2,
EHD3, EHD4, EHMT1, EHMT2, EIF2S1, ELAPOR1, EMG1, EPM2A, ERCC5, ERICH1, ESCO1, ESCO2, ESPL1, EXO1, EZH1, EZH2, FABP7, FBN3, FBXL12, FBXL13, FBXL14, FBXL15, FBXL16, FBXL17, FBXL19,
FBXL22, FBXL3, FBXL4, FBXL6, FBXL7, FBXL9P, FBXO39, FBXO43, FBXO5, FBXW7, FEN1, FIGLA, FIGN, FIGNL1, FKBP15, FKBP5, FLT3, FMN1, FMNL1, FMR1NB, FN1, FOXM1, FRK, FSHR, FYN,
FYRD1, FZR1, G2E3, GAK, GAPDH, GCNA, GDF9, GEN1, GINS1, GINS2, GINS3, GINS4, GJA1, GJA10, GJA3, GJA5, GJA8, GJA9, GJB1, GJB2, GJB3, GJB4, GJB5, GJB6, GJC1,
GJC2, GJD2, GJD3, GMNN, GPSM1, GPSM2, GSK3B, GTSE1, H1-0, H1-6, H1-8, H2AZ1, H2AZ2, H2BC1, H2BC10, H2BC11, H2BC12, H2BC12L, H2BC13, H2BC14, H2BC15, H2BC17, H2BC18, H2BC21, H2BC26,
H2BC3, H2BC4, H2BC5, H2BC6, H2BC7, H2BC8, H2BC9, H2BW1, H2BW2, H3-3A, H3-3B, H3-4, H3-5, H3-7, H3C1, H3C10, H3C11, H3C12, H3C13, H3C14, H3C15, H3C2, H3C3, H3C4, H3C6,
H3C7, H3C8, H4C1, H4C11, H4C12, H4C13, H4C14, H4C15, H4C16, H4C2, H4C3, H4C4, H4C5, H4C6, H4C7, H4C8, H4C9, HACE1, HASPIN, HAT1, HAUS1, HAUS6, HAUS8, HCK, HCLS1,
HDAC10, HELLS, HFE, HIRIP3, HJURP, HRAS, HSD11B1, HSD11B1L, HSD17B1, HSD3B1, HSD3B2, HSP90AA1, HSP90AB1, IBSP, IFT25, IGF2BP2, IGFL1, ILK, IMMT, INCENP, ING1, ING2, ING3, ING4, ING5,
INHA, INHBA, INVS, IPMK, IPO4, IPO5, IRAG2, IRAK4, ITPKC, KCNH5, KDM2A, KDM2B, KDM4C, KIAA1614, KIF11, KIF12, KIF13A, KIF13B, KIF14, KIF15, KIF16B, KIF17, KIF18A, KIF18B, KIF19,
KIF1A, KIF1B, KIF1C, KIF20A, KIF20B, KIF21A, KIF21B, KIF22, KIF23, KIF24, KIF25, KIF26A, KIF26B, KIF27, KIF2A, KIF2B, KIF2C, KIF3A, KIF3B, KIF3C, KIF4A, KIF4B, KIF5A, KIF5B, KIF5C,
KIF6, KIF7, KIF9, KIFC1, KIFC2, KIFC3, KLF17, KLHL10, KLHL18, KMT2A, KMT2B, KMT2C, KMT2D, KMT2E, KMT5A, KNL1, KNSTRN, KNTC1, KPNA1, KPNA2, KPNA3, KPNA4, KPNA5, KPNA6, KPNA7,
KPNB1, KRAS, KY, LAMA5, LCK, LEO1, LGR4, LGR5, LGR6, LHCGR, LIG1, LIMD1, LIPT1, LNX1, LONRF2, LRGUK, LRR1, LRRC23, LRRC43, LRRC46, LRRC49, LRRC56, LRRC61, LRRC9, LRRCC1,
LRRIQ1, LRRIQ3, LRRK1, LRRK2, LRWD1, LYN, MAD1L1, MAD2L1, MAD2L1BP, MAGEB4, MAP1A, MAP2K1, MAP2K2, MAP2K3, MAP2K4, MAP2K5, MAP2K6, MAP3K14, MAP3K19, MAP3K2, MAP3K3, MAP3K8, MAPK1, MAPK10, MAPK11,
MAPK12, MAPK13, MAPK14, MAPK15, MAPK3, MAPK8, MAPK9, MAPKAPK3, MAPRE1, MAPRE2, MAPRE3, MASTL, MBD3L2, MCIDAS, MCM2, MCM3, MCM4, MCM5, MCM6, MCM7, MCM8, MCMDC2, MDC1, MDM2, MDP1,
MEIOB, MELK, MEX3B, MEX3C, MIS12, MIS18BP1, MKI67, MKNK2, MOB1A, MOB1B, MOK, MOS, MPHOSPH8, MSH2, MTOR, MUCL3, MUS81, MYC, MYCN, MYG1, MYH1, MYH10, MYH11, MYH3, MYH4,
MYH6, MYH7, MYH7B, MYH8, MYH9, MYL12A, MYL12B, MYL9, MYLK4, MYO1A, MYO1B, MYO1C, MYO1D, MYO1G, MYO1H, NAIP, NASP, NAXD, NCAPD2, NCAPD3, NCAPG, NCAPG2, NCAPH, NCAPH2, NDC80,
NDEL1, NEDD1, NEDD8-MDP1, NEDD9, NEK2, NEK3, NEK6, NEK7, NF1, NFYB, NFYC, NGDN, NIM1K, NLRP2, NLRP5, NLRP7, NOA1, NPDC1, NPEPL1, NPM2, NPM3, NR2F6, NSD1, NSD2, NSD3,
NSFL1C, NSMCE2, NSUN6, NT5M, NUAK1, NUF2, NUMB, NUMBL, NUP35, NUSAP1, ODF4, OGT, OIP5, ORC1, ORC5, ORC6, OSR2, OTX2, OXSR1, PAF1, PAK1, PAK2, PAK3, PAK4, PAPOLB,
PARD3, PARD3B, PARD6A, PARD6B, PARD6G, PARP1, PARP2, PARP3, PARP4, PAX6, PBK, PCDH18, PCDHB7, PCGF3, PCNA, PCNT, PCP2, PDE10A, PDE11A, PDE2A, PDE4A, PDE4B, PDE4C, PDE4D, PDE4DIP,
PDE5A, PDE6A, PDE6B, PDE6C, PDE7A, PDE7B, PDE9A, PDIK1L, PDS5A, PFDN6, PGK1, PGK2, PHF11, PHF6, PHF7, PHKG1, PICK1, PIDD1, PIF1, PIK3CA, PIK3CD, PIM1, PIM2, PIM3, PIWIL2,
PKMYT1, PLK1, PLK2, PLK3, PLK4, PLK5, PNCK, POLA1, POLA2, POLD2, POLE2, POMZP3, POTEF, PPEF1, PPEF2, PPM1D, PPP1CA, PPP1CB, PPP1CC, PPP1R11, PPP1R2, PPP1R7, PPP2CA, PPP2CB, PPP2R3C,
PPP3CA, PPP3CB, PPP3CC, PPP3R2, PPP4C, PPP5C, PPP5D1P, PPP6C, PRC1, PRIM1, PRIM2, PRKAA1, PRKAA2, PRKACA, PRKACB, PRKACG, PRKAR1A, PRKAR1B, PRKAR2A, PRKAR2B, PRKCI, PRKCZ, PRKX, PRMT5, PRMT6,
PRMT8, PRR23E, PSKH1, PSKH2, PTEN, PTK6, PTPDC1, PTPRU, PTTG1, PTTG2, PTX3, RAB23, RACGAP1, RAD17, RAD21, RAD21L1, RAD51, RAD52, RAI1, RALA, RAN, RANBP6, RASA1, RASL11B, RBBP4,
RBBP6, RBBP7, RBM25, RCC1, RCC2, REC8, RECQL4, REEP4, RFC1, RFC2, RFC3, RFC4, RFC5, RFPL1, RFXANK, RIBC2, RING1, RIPK3, RIPK4, RNASEH2A, RNASEL, RNF2, RNF212B, RNF4, ROCK1,
ROCK2, RP1, RPA1, RPA2, RPA3, RPGR, RPL38, RPS3A, RPS6, RRM1, RRM2, RRM2B, RTF1, RUMY1, RUMY2, RUMY3, RUMY4, S100A1, SARNP, SASS6, SCD, SCD5, SEPHS1, SEPTIN12, SETBP1,
SETD1A, SETD1B, SETD2, SETD4, SETD7, SETDB1, SETDB2, SETMAR, SGO1, SGO2, SHCBP1, SHTN1, SIRT2, SIRT3, SIRT4, SKA1, SKA3, SKP2, SLBP, SMC1A, SMC1B, SMC2, SMC3, SMC4, SMC5,
SMC6, SMCP, SMYD1, SMYD2, SMYD3, SMYD4, SMYD5, SNCB, SNRNP27, SNRPN, SOHLH1, SOX15, SOX30, SPACA1, SPAG6, SPAST, SPATA16, SPATA17, SPC24, SPC25, SPDYA, SPO11, SPRTN, SRC, SREBF1,
SREBF2, SRL, SRPK1, SRPK2, SRPK3, SRSF1, SRSF4, SRSF5, SRSF6, SRXN1, SSH1, SSH2, SSH3, SSRP1, STAG3, STAR, STARD9, STK11, STK11IP, STK16, STK17A, STK17B, STK24, STK25, STK26,
STK3, STK32B, STK38, STK4, STMN1, STRA8, STX11, STX19, STX1A, STX1B, STX2, STX3, STX4, STYX, STYXL1, STYXL2, SUMO2, SUMO3, SUMO4, SUV39H1, SUV39H2, SYCP1, SYCP3, SYMPK, TACC1,
TACC2, TACC3, TAF3, TAF7L, TCF19, TCF20, TCP10L2, TCP10L3, TEKT4, TEN1-CDK3, TENT2, TENT4A, TIPIN, TK1, TK2, TLK1, TLK2, TMEM63C, TNFSF13, TNKS, TNKS2, TNS1, TNS2, TNS3, TOGARAM1,
TOGARAM2, TOP2A, TOP2B, TP53, TP53RK, TPTE, TPTE2, TPX2, TRIB2, TRIP13, TSGA10, TSKS, TSSK1B, TSSK2, TSSK3, TSSK4, TSSK6, TTC28, TTK, TTLL10, TTLL5, TUBB8, TUBD1, TUBG1, TUBG2,
TUBGCP2, TUBGCP3, TUBGCP4, TUBGCP6, TYMS, UBE2A, UBE2B, UBE2C, UBE2I, UBE2T, UBE2U, UBXN11, UBXN2A, UBXN2B, UHMK1, UHRF1, UHRF2, UNG, USP10, USP16, USP19, USP21, USP45, VCP, VRK1,
VTN, WDHD1, WDR46, WDR59, WDR73, WEE1, WEE2, WRN, WTIP, XIAP, YBX2, YIPF3, ZAR1, ZBTB16, ZBTB32, ZCCHC7, ZIM2, ZIM3, ZMYND15, ZNF132, ZNF512B, ZNF582, ZNF714, ZNF84, ZP2,
ZP4, ZPBP, ZSCAN4, ZW10, ZWILCH
